Gene set: H3K4me3_Brain Substantia Nigra (part 1 of 3)
Species: Homo sapiens
Database: Harmonizome dataset Roadmap Epigenomics Histone Modification Site Profiles
Set type: histone modification site profile
Association: gene-histone modification site profile associations by modification of histone near gene in cell or tissue
Measurement: histone DNA-binding by ChIP-seq

Genes (6375):
AACS, AAGAB, AAR2, AARD, AARS2, AARSD1, AASS, ABAT, ABCA15P, ABCA17P, ABCA3, ABCA5, ABCA6, ABCB4, ABCB7, ABCB8, ABCC1, ABCC13, ABCC4, ABCD3, ABCE1, ABCG4, ABHD12B, ABHD14A, ABHD14A-ACY1,
ABHD14B, ABHD18, ABHD3, ABI2, ABITRAM, ABL1, ABL2, ABLIM2, ABRACL, ABRAXAS1, ABT1, ABTB1, ACAD10, ACAD11, ACAD9, ACADL, ACADM, ACADS, ACADSB, ACAT2, ACBD5, ACCS, ACE, ACER2, ACHE,
ACLY, ACOT1, ACOT12, ACOT4, ACOT8, ACOX2, ACOX3, ACP1, ACP6, ACP7, ACRBP, ACSF2, ACSF3, ACSM3, ACTA2, ACTR10, ACTR3C, ACTR5, ACTR6, ACVR1C, ACVR2A, ACY1, ADA, ADAM15, ADAM17,
ADAM22, ADAM23, ADAM32, ADAM33, ADAM9, ADAMTS12, ADAMTS14, ADAMTS16, ADAMTS20, ADAMTS3, ADAMTS4, ADAMTS7, ADAMTSL1, ADAMTSL4, ADAR, ADARB1, ADARB2, ADAT1, ADAT2, ADAT3, ADCK1, ADCK2, ADCK5, ADCY6, ADGB,
ADGRA3, ADGRF3, ADGRG6, ADGRL1, ADGRV1, ADH5, ADI1, ADIG, ADK, ADORA2B, ADPRH, ADPRM, ADRA1A, ADRA1B, ADRA2A, ADSL, AEBP1, AFDN, AFDN-DT, AFF1, AFG1L, AFG2A, AFG3L1P, AFG3L2, AFTPH,
AGBL3, AGBL4, AGBL5, AGK, AGMAT, AGO3, AGPAT1, AGPAT5, AGPS, AGTPBP1, AGTR1, AHCTF1, AHI1, AHI1-DT, AHR, AIDA, AIFM1, AIFM2, AIG1, AIMP2, AK8, AKAIN1, AKAP11, AKAP5, AKAP7,
AKAP8, AKAP9, AKR1A1, AKR1E2, AKR7A3, ALDH18A1, ALDH1A2, ALDH1A3, ALDH1B1, ALDH1L1, ALDH1L2, ALDH5A1, ALDH6A1, ALDOA, ALG10, ALG10B, ALG12, ALG14, ALG2, ALG6, ALG8, ALKAL1, ALKBH3, ALKBH4, ALPL,
ALS2, ALX1, ALYREF, AMACR, AMDHD1, AMER1, AMIGO1, AMIGO2, AMMECR1L, AMOT, AMZ2, AMZ2P1, ANAPC1, ANAPC10, ANAPC15, ANAPC16, ANAPC7, ANK3, ANKDD1A, ANKEF1, ANKFY1, ANKHD1, ANKHD1-EIF4EBP3, ANKIB1, ANKLE2,
ANKMY2, ANKRD11, ANKRD13D, ANKRD16, ANKRD17, ANKRD18DP, ANKRD20A5P, ANKRD26, ANKRD27, ANKRD28, ANKRD29, ANKRD31, ANKRD33B, ANKRD36, ANKRD36B, ANKRD39, ANKRD40, ANKRD45, ANKRD49, ANKRD53, ANKRD63, ANKRD9, ANKS1B, ANKS3, ANLN,
ANO10, ANO3, ANO5, ANP32A-IT1, ANPEP, ANTKMT, ANXA2, ANXA4, ANXA7, AOPEP, AOX1, AP1AR, AP1M1, AP1S1, AP1S2, AP1S3, AP2A1, AP2A2, AP3B1, AP3B2, AP3M1, AP3M2, AP3S1, AP4B1, AP5Z1,
APAF1, APBA1, APBA3, APEH, APEX2, APH1B, API5, APLP2, APOBEC3B, APOBEC3F, APOBEC3G, APOL6, APOM, APOO, APOOL, APRT, APTX, AQP11, AQP3, ARB2A, ARC, AREL1, ARFGAP1, ARFGAP3, ARFGEF2,
ARFIP2, ARFRP1, ARG2, ARHGAP11A, ARHGAP12, ARHGAP18, ARHGAP4, ARHGAP44, ARHGAP5, ARHGAP5-AS1, ARHGDIA, ARHGEF10L, ARHGEF18, ARHGEF28, ARHGEF3, ARHGEF39, ARHGEF7, ARID3A, ARID3B, ARID4A, ARID4B, ARIH2, ARIH2OS, ARK2C, ARK2N,
ARL1, ARL14EP, ARL15, ARL16, ARL2, ARL2-SNX15, ARL2BP, ARL3, ARL5C, ARL6, ARL6IP6, ARMC1, ARMC2, ARMC3, ARMC5, ARMC6, ARMC7, ARMC9, ARMCX1, ARMCX4, ARMH1, ARMH4, ARPC1A, ARPC1B, ARPC4,
ARPC4-TTLL3, ARPP21, ARRDC1, ARRDC1-AS1, ART5, ARV1, ARVCF, ARX, AS3MT, ASAH2B, ASAP3, ASB1, ASB13, ASB7, ASCC2, ASCC3, ASF1A, ASH1L, ASH2L, ASIC1, ASIC4, ASL, ASPHD1, ASPHD2, ASPM,
ASXL2, ASXL3, ATAD1, ATAD2, ATAD3A, ATAD3B, ATAD5, ATCAY, ATE1, ATF1, ATF5, ATF6, ATF7IP2, ATG10, ATG101, ATG14, ATG2A, ATG2B, ATG3, ATG4A, ATG4D, ATG5, ATG9A, ATM, ATMIN,
ATOH1, ATOSA, ATOSB, ATOX1, ATP10D, ATP13A4, ATP1A3, ATP1B3, ATP23, ATP2B2, ATP2C2, ATP5F1A, ATP5F1D, ATP5MC1, ATP5MC2, ATP5MC3, ATP5ME, ATP5MJ, ATP5MK, ATP5PB, ATP5PF, ATP5PO, ATP6AP1, ATP6AP2, ATP6V0A2,
ATP6V0D1, ATP6V1A, ATP6V1C2, ATP7B, ATP8A2, ATP8B1, ATP8B2, ATP9A, ATPAF1, ATPAF2, ATPSCKMT, ATRAID, ATRIP, ATRNL1, ATRX, ATXN7L2, AUNIP, AUP1, AURKAIP1, AURKB, AVEN, AVPI1, AXDND1, AXIN1, AZGP1,
B3GALNT2, B3GALT4, B3GALT5-AS1, B3GAT1, B3GNT4, B3GNT5, B3GNT7, B3GNT9, B4GALNT3, B4GALNT4, B4GALT4, B4GALT6, B9D1, B9D2, BABAM2, BACE2, BAD, BAG1, BAG4, BAG5, BAIAP2, BANF1, BANF2, BAP1, BASP1,
BASP1-AS1, BATF2, BATF3, BBIP1, BBLN, BBOF1, BBS1, BBS10, BBS12, BBS4, BBS5, BCAM, BCAS2, BCAS3, BCAS4, BCAT2, BCKDHA, BCKDHB, BCKDK, BCL2A1, BCL2L12, BCL2L13, BCL2L2, BCL2L2-PABPN1, BCL6B,
BCL9, BCO1, BCRP2, BCS1L, BDKRB2, BDP1, BEAN1, BEND5, BEX5, BHMT2, BICC1, BICRAL, BIK, BIRC5, BLM, BLMH, BLNK, BLOC1S2, BLOC1S3, BLOC1S5, BLOC1S5-TXNDC5, BLOC1S6, BLTP2, BLTP3A, BLVRA,
BLZF1, BMAL2, BMF, BMP1, BMP2, BMP3, BMP8B, BMPER, BMS1P4, BNC2, BNIP3, BOC, BOD1L1, BOLA1, BOLA3, BOLA3-DT, BOLL, BORA, BORCS7, BORCS7-ASMT, BPGM, BPHL, BPNT1, BRAF, BRAP,
BRCA1, BRCA2, BRCC3, BRD3OS, BRD8, BRD9, BRF2, BRIP1, BRIX1, BRME1, BRMS1L, BROX, BRPF1, BRPF3, BRWD1, BSDC1, BSN, BSN-DT, BST1, BST2, BTAF1, BTBD17, BTBD2, BTBD6, BTBD8,
BTBD9, BTC, BTD, BTF3L4, BTN2A1, BTN2A3P, BTN3A1, BTN3A2, BTN3A3, BUB1, BUB1B, BYSL, BZW1, BZW2, C10orf53, C11orf65, C11orf91, C12orf42, C12orf43, C12orf56, C12orf60, C12orf75, C14orf39, C15orf40, C16orf46,
C17orf100, C17orf75, C18orf32, C18orf54, C19orf25, C19orf44, C19orf47, C19orf48P, C19orf73, C1D, C1GALT1C1, C1orf115, C1orf159, C1orf174, C1orf220, C1orf52, C1orf53, C1orf74, C1QBP, C1QL1, C1QL4, C1QTNF1, C1QTNF2, C21orf58, C22orf23,
C2CD3, C2CD4C, C2orf42, C2orf69, C3orf38, C3orf52, C3orf62, C3orf80, C4orf36, C4orf46, C5orf15, C5orf22, C5orf34, C5orf52, C5orf63, C6orf120, C6orf52, C6orf89, C7orf57, C8orf33, C8orf48, C8orf58, C9orf163, C9orf43, C9orf72,
C9orf78, CA11, CA12, CA13, CA14, CA3, CA5B, CA7, CA8, CAB39L, CABCOCO1, CABIN1, CABP1, CABYR, CACFD1, CACNA1A, CACNA1D, CACNA1G, CACNA2D1, CACNA2D2, CACNA2D4, CACNB1, CACNB2, CACNB4, CACNG2,
CACTIN, CADPS2, CAGE1, CALCOCO1, CALHM2, CALR3, CAMKK1, CAMKMT, CAMLG, CAMSAP1, CAND2, CANX, CAPN10, CAPN5, CAPRIN2, CAPZA1, CARD10, CARD18, CARD8-AS1, CARD9, CARF, CARINH, CARM1, CARMIL1, CARMIL3,
CARNS1, CARS2, CASC2, CASC3, CASK, CAT, CATSPERT, CATSPERZ, CBFA2T2, CBLB, CBLN1, CBX2, CBX8, CBY1, CC2D1A, CC2D2A, CC2D2B, CCBE1, CCDC107, CCDC121, CCDC124, CCDC127, CCDC13, CCDC134, CCDC137,
CCDC138, CCDC14, CCDC144BP, CCDC149, CCDC15, CCDC150, CCDC152, CCDC163, CCDC167, CCDC169, CCDC169-SOHLH2, CCDC170, CCDC171, CCDC175, CCDC178, CCDC180, CCDC181, CCDC184, CCDC191, CCDC24, CCDC28A, CCDC28B, CCDC34, CCDC39, CCDC43,
CCDC51, CCDC57, CCDC59, CCDC6, CCDC62, CCDC66, CCDC74A, CCDC82, CCDC83, CCDC87, CCDC88C, CCDC89, CCDC92, CCDC93, CCDC97, CCN3, CCNA1, CCNA2, CCNB2, CCNC, CCNDBP1, CCNE1, CCNE2, CCNI2, CCNJL,
CCNL2, CCNQ, CCNT1, CCNT2, CCNYL1, CCPG1, CCRL2, CCS, CCSER1, CCT2, CCT3, CCT5, CCT6A, CCT6A2P, CCT6A3P, CCT6B, CCT7, CCZ1B, CD109, CD180, CD226, CD24, CD248, CD274, CD300A,
CD320, CD33, CD37, CD40, CD47, CD58, CD8A, CD99L2, CDA, CDADC1, CDC123, CDC16, CDC20B, CDC23, CDC25A, CDC25C, CDC26, CDC27, CDC37, CDC37L1, CDC42BPB, CDC42SE2, CDC6, CDC7, CDCA2,
CDCA4, CDCA7, CDH11, CDH20, CDH9, CDHR1, CDIN1, CDIPT, CDK1, CDK10, CDK11A, CDK11B, CDK2, CDK20, CDK5R1, CDK5RAP1, CDK5RAP2, CDK5RAP3, CDK7, CDK8, CDK9, CDKAL1, CDKL2, CDKN1B, CDKN2B,
CDKN2B-AS1, CDKN3, CDO1, CDPF1, CDR2, CDS1, CDT1, CEACAM8, CEBPA, CEBPZ, CECR7, CELF3, CELF4, CELF6, CENATAC, CENPA, CENPBD1P, CENPC, CENPE, CENPF, CENPH, CENPL, CENPM, CENPN, CENPO,
CENPP, CENPQ, CENPS, CENPS-CORT, CENPU, CENPW, CEP104, CEP112, CEP126, CEP131, CEP135, CEP152, CEP162, CEP170B, CEP19, CEP192, CEP20, CEP295, CEP350, CEP43, CEP44, CEP57, CEP63, CEP70, CEP76,
CEP78, CEP83, CERCAM, CERKL, CERS5, CES2, CETN3, CFAP144, CFAP161, CFAP206, CFAP20DC, CFAP210, CFAP221, CFAP251, CFAP263, CFAP298, CFAP300, CFAP36, CFAP418, CFAP43, CFAP44, CFAP46, CFAP47, CFAP57, CFAP58,
CFAP65, CFAP69, CFAP70, CFAP73, CFAP90, CFAP95, CFDP1, CFL1P1, CFTR, CGGBP1, CGNL1, CGREF1, CH25H, CHAC1, CHAC2, CHAF1B, CHAMP1, CHCHD1, CHCHD2, CHCHD3, CHCHD4, CHCHD5, CHCHD6, CHD6, CHD8,
CHD9, CHERP, CHFR, CHGB, CHI3L1, CHI3L2, CHIC1, CHKB, CHKB-CPT1B, CHL1, CHLSN, CHM, CHMP1A, CHMP1B, CHMP2B, CHMP4C, CHRAC1, CHRDL1, CHRDL2, CHRM1, CHRNA5, CHRNA7, CHRNB4, CHST14, CHST6,
CHST9, CHSY1, CHSY3, CHTF8, CHUK, CHURC1, CHURC1-FNTB, CIAO1, CIAO2B, CIAPIN1, CIB1, CIB2, CIBAR1, CIBAR1-DT, CIDEB, CIDECP1, CIMAP3, CIMIP2C, CIMIP6, CIP2A, CIRSR, CISD2, CIT, CITED1, CITED2,
CITED4, CKAP2, CKAP2L, CKAP4, CKS2, CLASP1, CLBA1, CLCN7, CLDN1, CLDN20, CLDN23, CLEC2B, CLEC3B, CLGN, CLHC1, CLIP1, CLIP3, CLIP4, CLMP, CLN6, CLOCK, CLP1, CLPB, CLPTM1L, CLPX,
CLSPN, CLSTN2, CLTB, CLTCL1, CLUHP3, CLXN, CLYBL, CMAHP, CMC2, CMC4, CMPK1, CMSS1, CMTM2, CMTM8, CMTR1, CMTR2, CMYA5, CNEP1R1, CNOT1, CNOT10, CNOT2, CNOT3, CNOT6L, CNOT7, CNOT9,
CNPY1, CNPY4, CNR1, CNST, CNTLN, CNTN4, CNTN6, CNTNAP2, COA1, COA3, COA4, COA6, COA8, COBL, COBLL1, COCH, COG1, COG3, COG4, COG6, COG8, COL14A1, COL23A1, COL25A1, COL27A1,
COL4A1, COL4A2, COL4A3, COL4A4, COL4A5, COL4A6, COL5A1, COL5A2, COL5A3, COLCA1, COLEC12, COLGALT1, COMMD1, COMMD10, COMMD2, COMMD3, COMMD3-BMI1, COMMD4, COMMD6, COMMD9, COMT, COPB1, COPB2, COPE, COPG1,
COPG2, COPS2, COPS6, COPS8, COPS9, COPZ1, COQ10B, COQ3, COQ5, COQ7, COQ8A, COQ9, CORO1B, CORO2A, COX10, COX11, COX15, COX18, COX19, COX4I1, COX5A, COX5B, COX7A2, COXFA4, COXFA4L2,
COXFA4L3, CP, CPAP, CPEB1, CPEB3, CPLANE1, CPLANE2, CPNE4, CPNE8, CPPED1, CPSF2, CPSF3, CPSF4, CPSF7, CPT1C, CPTP, CPVL, CPXM1, CR1, CR1L, CR2, CRABP2, CRACDL, CRACR2A, CRAT,
CRB2, CRBN, CREB1, CREB3L4, CREBRF, CRELD1, CRELD2, CRIM1, CRIPT, CRLS1, CROT, CRPPA, CRTAP, CRTC1, CRYBB2P1, CRYBG1, CRYGD, CRYL1, CRYZL1, CS, CSAD, CSDC2, CSE1L, CSF2RB, CSGALNACT2,
CSNK1G1, CSNK2A2, CSPG4, CSTB, CSTF1, CSTF2, CSTF3, CSTPP1, CTBP1, CTC1, CTDNEP1, CTDP1, CTDSP1, CTDSPL, CTDSPL2, CTNNA1, CTNNA3, CTNNBIP1, CTNNBL1, CTNS, CTR9, CTSC, CTSF, CTTNBP2NL, CTU1,
CTXN1, CTXN2, CUEDC2, CUL4A, CUL7, CUTC, CUX1, CWC15, CWC22, CWC25, CWC27, CWF19L1, CWF19L2, CXADR, CXCL1, CXCL12, CXCL16, CXCL2, CXCL3, CXCL5, CXCL6, CXorf58, CYB561, CYB561A3, CYB5A,
CYB5B, CYB5D1, CYB5D2, CYB5R1, CYB5R2, CYB5R5, CYBA, CYBRD1, CYC1, CYCS, CYFIP1, CYGB, CYP24A1, CYP26A1, CYP2R1, CYP2U1, CYP39A1, CYP4F24P, CYP4V2, CYRIB, CYTH1, CYTH2, CYTH3, CZIB, D2HGDH,
DACH2, DACT1, DACT2, DAGLA, DAGLB, DAP, DAPK2, DAPL1, DARS2, DAW1, DBF4, DBF4B, DBT, DCAF10, DCAF11, DCAF13, DCAF17, DCAF4, DCAF5, DCAF6, DCAKD, DCBLD1, DCBLD2, DCDC1, DCHS1,
DCHS2, DCPH1, DCTD, DCTN3, DCTN5, DCTN6, DCTPP1, DCUN1D1, DCUN1D2, DDB1, DDI2, DDIT3, DDIT4L, DDO, DDOST, DDX10, DDX11, DDX11L2, DDX18, DDX19A, DDX20, DDX23, DDX39A, DDX42, DDX46,
DDX49, DDX50, DDX51, DDX52, DDX55, DDX59, DDX6, DDX60, DDX60L, DEF8, DEMA1, DENND10, DENND10P1, DENND1C, DENND2C, DENND4A, DENND5A, DENND6B, DENR, DEPDC1, DEPDC1B, DERA, DERL2, DERL3, DESI1,
DET1, DEUP1, DEXI, DFFB, DGAT2, DGCR2, DGCR6, DGCR8, DGKE, DGKK, DGKZ, DGUOK, DHDDS, DHDH, DHFR, DHFR2, DHODH, DHRS11, DHRS3, DHRS4L1, DHRS7, DHRS7B, DHTKD1, DHX29, DHX34,
DHX35, DHX40, DHX57, DHX58, DIDO1, DIMT1, DIP2C-AS1, DIPK1B, DIPK1C, DIRAS3, DIRC3, DIS3, DISC1, DISP2, DKC1, DKFZP434A062, DKK1, DLC1, DLD, DLEU7, DLG2, DLG5, DLGAP1, DLGAP5, DLL3,
DLX1, DLX2, DLX3, DLX6, DMAC1, DMAC2, DMAC2L, DMAP1, DMC1, DMGDH, DMRTA1, DMWD, DMXL1, DNA2, DNAAF10, DNAAF11, DNAAF19, DNAAF4-CCPG1, DNAAF5, DNAAF8, DNAAF9, DNAH11, DNAH14, DNAH6, DNAH7,
DNAI3, DNAI4, DNAI7, DNAJA1, DNAJA3, DNAJB5, DNAJB9, DNAJC10, DNAJC11, DNAJC13, DNAJC14, DNAJC17, DNAJC18, DNAJC19, DNAJC21, DNAJC24, DNAJC25, DNAJC25-GNG10, DNAJC27, DNAJC27-AS1, DNAJC28, DNAJC4, DNAJC7, DNAL1, DNAL4,
DNASE1L1, DNER, DNMBP, DNMT1, DNMT3A, DNPH1, DNTTIP1, DOC2A, DOCK3, DOCK7, DOCK8-AS1, DOCK9, DOK1, DOK4, DOK5, DOLK, DOLPP1, DONSON, DORIP1, DPCD, DPF1, DPH3, DPH6, DPM1, DPM3,
DPP6, DPP7, DPP9, DPY19L2, DPY19L2P2, DPY19L2P4, DPY19L3, DPY19L4, DPY30, DPYSL2, DPYSL5, DRAM2, DRC1, DRC2, DRC3, DRC7, DRG1, DRG2, DROSHA, DSCC1, DSCR9, DSG2, DSN1, DSTN, DTHD1,
DTL, DTNBP1, DTWD1, DTWD2, DTX1, DTX3, DTX3L, DTYMK, DUS1L, DUS2, DUS4L, DUSP12, DUSP14, DUSP18, DUSP2, DUSP23, DUSP28, DUSP3, DUSP4, DUSP8, DUT, DVL3, DXO, DYDC1, DYDC2,
DYM, DYNC1LI1, DYNC1LI2, DYNC2H1, DYNC2I1, DYNC2I2, DYNC2LI1, DYNLRB1, DYNLRB2, DYNLT2, DYNLT3, DYNLT5, DYRK3, DYSF, DZANK1, E2F1, E2F2, E2F5, E2F7, EAF1, EAF2, EBF3, EBF4, EBNA1BP2, EBP,
EBPL, ECD, ECE2, ECH1, ECHDC3, ECI1, ECI2, ECRG4, ECSIT, EDA, EDC3, EDEM3, EDF1, EDNRA, EEF1A1, EEF1AKMT1, EEF1AKMT2, EEF1B2, EEF1D, EEF1E1, EEF1E1-BLOC1S5, EEF2KMT, EEFSEC, EFCAB10, EFCAB12,
EFCAB13, EFCAB6, EFCAB7, EFEMP2, EFHC1, EFHC2, EFHD1, EFNA4, EFS, EFTUD2, EGFEM1P, EGFLAM, EGR1, EHHADH, EHMT1, EID2, EID3, EIF1AY, EIF2AK1, EIF2AK2, EIF2AK4, EIF2B1, EIF2B2, EIF2S3, EIF3D,
EIF3F, EIF3I, EIF3J, EIF3K, EIF3L, EIF3M, EIF4A3, EIF4B, EIF4E1B, EIF4E2, EIF4EBP1, EIF4ENIF1, EIF5A2, EIF6, ELAVL1, ELAVL2, ELAVL3, ELFN2, ELL3, ELMOD1, ELMOD3, ELN, ELOB, ELOF1, ELOVL3,
ELP1, ELP2, ELP3, ELP4, EMB, EMBP1, EMC3, EMC4, EMC7, EMC8, EMC9, EMD, EME1, EMID1, EML1, EML3, EML5, EMSY, EN2, ENAH, ENDOG, ENDOV, ENKD1, ENKUR, ENO4,
ENOX2, ENPP1, ENPP2, ENPP4, ENSA, ENTPD2, ENTPD3, ENTPD5, ENTPD7, ENTR1, ENTREP2, EOMES, EP300, EP400, EPB41, EPB41L4A, EPB41L5, EPC2, EPG5, EPHA2, EPHA3, EPHA4, EPHA6, EPHB3, EPHB6,
EPHX2, EPHX4, EPM2A, EPOP, ERAL1, ERAP1, ERBB2, ERCC2, ERCC3, ERCC4, ERCC5, ERCC6L, ERCC6L2-AS1, ERCC8, EREG, ERG, ERG28, ERGIC3, ERI2, ERICH1, ERICH3, ERICH5, ERICH6, ERICH6B, ERLIN1,
ERMAP, ERMARD, ERMP1, ERN1, ERO1A, ERO1B, ERP44, ERVK13-1, ERVMER34-1, ESPL1, ESR2, ESRP1, ESRRA, ESYT3, ETAA1, ETFA, ETFB, ETFDH, ETFRF1, ETV4, ETV5, ETV7, EXD2, EXD3, EXO1,
EXO5, EXOC3, EXOC3-AS1, EXOC7, EXOG, EXOSC1, EXOSC3, EXOSC4, EXOSC5, EXOSC6, EXOSC7, EXOSC9, EXT2, EXTL1, EXTL3, EYA1, EYA3, EZH1, EZH2, F2R, F5, FAAP100, FAAP24, FABP6, FABP7,
FADS3, FAF2, FAHD1, FAHD2A, FAHD2B, FAIM2, FAM110A, FAM110C, FAM111B, FAM114A2, FAM117B, FAM120A, FAM120A2P, FAM131B, FAM135B, FAM13A, FAM149A, FAM149B1, FAM151B, FAM156A, FAM161A, FAM161B, FAM162A, FAM162B, FAM167A,
FAM168B, FAM171B, FAM174A, FAM174B, FAM184A, FAM185A, FAM193B, FAM201A, FAM204A, FAM20A, FAM20C, FAM215A, FAM216A, FAM217B, FAM218A, FAM220A, FAM222B, FAM227B, FAM229B, FAM234B, FAM241B, FAM24B, FAM24B-CUZD1, FAM32A, FAM3A,
FAM43B, FAM47E-STBD1, FAM53A, FAM66B, FAM76A, FAM76B, FAM78B, FAM81A, FAM86C1P, FAM86DP, FAM90A1, FANCA, FANCC, FANCD2, FANCE, FANCF, FANCI, FANCL, FARSB, FASTKD1, FASTKD2, FASTKD4, FAT1, FAXC, FBF1,
FBH1, FBL, FBLL1, FBLN5, FBLN7, FBN2, FBRSL1, FBXL12, FBXL18, FBXL19-AS1, FBXL2, FBXL20, FBXL6, FBXL9P, FBXO16, FBXO17, FBXO2, FBXO25, FBXO3, FBXO30, FBXO38, FBXO4, FBXO45, FBXO46, FBXO47,
FBXO48, FBXO5, FBXW11, FBXW2, FBXW8, FBXW9, FCF1, FCHO2, FCHSD1, FDPS, FDX2, FDXACB1, FDXR, FECH, FEM1A, FERMT2, FERRY3, FETUB, FEZF1, FEZF2, FFAR2, FGF10, FGF13, FGF18, FGF20,
FGF22, FGF5, FGF7, FH, FHAD1, FHIP1A, FHIP1B, FHIP2B, FHOD3, FIGNL1, FILIP1, FKBP11, FKBP15, FKRP, FKTN, FLCN, FLI1, FLJ16779, FLJ21408, FLJ22184, FLJ30679, FLJ36000, FLJ36777, FLT3, FLT4,
FLYWCH2, FMC1, FMNL1, FMO4, FN1, FNBP1L, FNBP4, FNDC3A, FNDC4, FNTA, FOS, FOXD3, FOXI2, FOXK2, FOXO4, FOXQ1, FOXRED1, FOXRED2, FRA10AC1, FRAS1, FREM2, FREM3, FRG1, FRK, FRMD6-AS1,
FRMD8, FRMPD1, FRMPD2, FRRS1L, FRZB, FSD1, FSD1L, FSIP1, FST, FSTL5, FTCDNL1, FTO, FUBP3, FUCA1, FUCA2, FUT9, FUZ, FZD10, FZD2, FZD9, G0S2, G6PD, GAA, GAB2, GABPA,
GABPB1-IT1, GABRA2, GABRA3, GABRG1, GADD45G, GADL1, GAK, GALC, GALE, GALK2, GALM, GALNT11, GALNT12, GALNT3, GALNT6, GALNTL6, GAN, GANC, GAPDH, GARNL3, GARRE1, GARS1, GART, GAS1, GAS2,
GAS2L2, GAS2L3, GAS6, GATA6, GATB, GATC, GATD1, GATD3, GBA1LP, GBGT1, GCC2, GCFC2, GCH1, GCHFR, GCLC, GCOM1, GDAP2, GDF7, GDI2, GDPD5, GDPGP1, GEMIN4, GEMIN6, GEN1, GET1,
GET4, GFER, GFM2, GFOD2, GFOD3P, GFPT2, GFRA3, GFUS, GGA1, GGACT, GGH, GGPS1, GID8, GIMAP2, GIN1, GINM1, GINS2, GINS3, GINS4, GIPC1, GIPC2, GJA3, GJB2, GJC3, GK,
GK5, GKAP1, GLA, GLB1, GLB1L2, GLB1L3, GLCE, GLDC, GLE1, GLI3, GLIPR1, GLIPR1L1, GLIPR2, GLMN, GLMP, GLO1, GLOD4, GLRA2, GLRA3, GLRB, GLRX, GLS2, GLT8D1, GLT8D2, GLYR1,
GMCL1, GMDS, GMEB1, GMEB2, GMFB, GMNC, GMPPB, GMPR2, GNA12, GNA14, GNAI3, GNAL, GNAS-AS1, GNE, GNL2, GNL3, GNL3L, GNMT, GNPDA1, GNPNAT1, GNPTG, GNRHR2, GOLGA1, GOLGA2, GOLGA3,
GOLGA5, GOLGA8A, GOLGB1, GOLM2, GOLPH3L, GOLT1A, GOLT1B, GON7, GOPC, GOSR1, GOT1, GPAT3, GPAT4, GPATCH11, GPATCH2, GPATCH3, GPATCH4, GPBP1L1, GPC2, GPC3, GPC4, GPD1, GPD1L, GPKOW, GPN1,
GPN3, GPR132, GPR135, GPR137B, GPR137C, GPR150, GPR152, GPR155, GPR157, GPR161, GPR162, GPR17, GPR173, GPR21, GPR22, GPR25, GPR27, GPR3, GPR35, GPR39, GPR52, GPR6, GPR63, GPR68, GPR83,
GPRASP1, GPRC5A, GPRC5C, GPS1, GPSM1, GRAMD1A, GREB1L, GREM1, GREM2, GRHL1, GRHL2, GRID1, GRIK1-AS1, GRIN2B, GRIN3A, GRIP1, GRIPAP1, GRK4, GRK6, GRM8, GRN, GRPEL2, GRTP1, GRWD1, GSC,
GSS, GSTCD, GSTM2, GSTM5, GSTO2, GSTP1, GSX1, GTF2B, GTF2E1, GTF2E2, GTF2F1, GTF2F2, GTF2H1, GTF2H2C, GTF2H2C_2, GTF2H3, GTF3C1, GTF3C2, GTF3C3, GTF3C5, GTF3C6, GTPBP10, GTPBP4, GTSE1, GTSE1-DT,
GUCD1, GUCY1A2, GUF1, GUSB, GUSBP4, GUSBP5, GXYLT1, GYPC, H2AC11, H2AC15, H2AC17, H2AC20, H2AC25, H2AC8, H2AX, H2BC10, H2BC11, H2BC14, H2BC17, H2BC18, H2BC21, H2BC26, H2BC6, H2BC8, H2BC9,
H2BP1, HAAO, HABP4, HACD1, HACD2, HACD3, HACD4, HACE1, HACL1, HADH, HADHA, HADHB, HAGH, HAND1, HAP1, HAR1B, HARBI1, HASPIN, HAT1, HAUS2, HAUS5, HAUS6, HAX1, HBS1L, HCAR1
